GO term: aldose 1-epimerase activity
Species: Arabidopsis thaliana
Database: Gene Ontology annotations
Description: Catalysis of the reaction: alpha-D-glucose = beta-D-glucose. Also acts on L-arabinose, D-xylose, D-galactose, maltose and lactose.
Identifier: GO:0004034
Parent terms: is a racemase and epimerase activity, acting on carbohydrates and derivatives
Aspect: molecular function
Evidence codes: IBA biological aspect of ancestor; IEA electronic annotation

Genes annotated directly (4):
- AT3G01260 (Galactose mutarotase-like superfamily protein): enables, IBA
- AT3G17940 (Galactose mutarotase-like superfamily protein): enables, IEA; IBA
- AT3G47800 (Galactose mutarotase-like superfamily protein): enables, IEA; IBA
- AT5G15140 (Galactose mutarotase-like superfamily protein): enables, IEA; IBA
